M.drp
Caenorhabditis elegans, WormBase anatomy annotations

post-embryonic cell of pedigree M.drp

Identifier: WBbt:0007173
Parent terms: is a post-embryonic cell

Genes expressed here (5):
- fozi-1 (Formin-homology and zinc finger domains protein 1): WBPaper00028855
- let-381 (Forkhead box protein F): WBPaper00036106
- hlh-8 (Twist-related protein): WBPaper00003174
- lin-12 (lin-12/Notch intracellular domain): WBPaper00002277
- mls-2 (Homeobox protein mls-2): WBPaper00026712
